# calcium ion transport (GO:0006816)

Organism: Caenorhabditis elegans
Source: WormEnrichr library GO Biological Process 2018
Set type: genes annotated to a Gene Ontology biological process

Genes (21):
- cca-1 (Voltage-dependent T-type calcium channel subunit alpha)
- clhm-1 (Calcium homeostasis modulator protein)
- egl-19 (Voltage-dependent L-type calcium channel subunit alpha)
- F22B5.10 (Calcium load-activated calcium channel homolog)
- hop-1 (Presenilin hop-1)
- mca-1 (Plasma membrane calcium-transporting ATPase mca-1)
- mca-3 (Calcium-transporting ATPase)
- ncx-4 (Sodium/calcium exchanger membrane region domain-containing protein)
- ncx-5 (Sodium/calcium exchanger membrane region domain-containing protein)
- orai-1 (Protein orai)
- pkd-2 (Polycystin-2)
- pmr-1 (Calcium-transporting ATPase)
- sca-1 (Calcium-transporting ATPase)
- sel-12 (Presenilin sel-12)
- spe-41 (Transient receptor ion channel domain-containing protein)
- stim-1 (Stromal interaction molecule 1)
- trp-1 (Transient receptor ion channel domain-containing protein;Transient-receptor-potential-like protein)
- trp-2 (Transient receptor ion channel domain-containing protein)
- unc-105 (Degenerin-like protein unc-105)
- unc-2 (Voltage-dependent calcium channel type A subunit alpha-1)
- Y41E3.8 (Glycine Rich Secreted Protein)
